Organism: Rattus norvegicus
Source: NCI-Nature Pathway Interaction Database, Enrichment Map gene sets
Note: members projected from human orthologs

Genes (31):
Abcg2, Adora2a, Apex1, Arnt, Bhlhe40, Cited2, Crebbp, Efna1, Egln1, Egln2, Egln3, Eif3e, Elk1, Eloc, Epas1, Epo, Ets1, Flt1, Fxn, Hif1an, Mmp14, Pgk1, Pou5f1, Serpine1, Sirt1,
Slc11a2, Slc2a1, Sp1, Twist1, Vegfa, Vhl

Pathway: HIF-2-alpha transcription factor network
